Organism: Homo sapiens
Source: Harmonizome dataset CORUM Protein Complexes
Set type: protein complex
Association: protein-protein complex associations from curated complexes
Measurement: association by literature curation

Genes (12):
- POLR2E (RNA polymerase II, I and III subunit E)
- POLR2K (RNA polymerase II, I and III subunit K)
- POLR2G (RNA polymerase II subunit G)
- POLR2J (RNA polymerase II subunit J)
- POLR2L (RNA polymerase II, I and III subunit L)
- POLR2F (RNA polymerase II, I and III subunit F)
- POLR2D (RNA polymerase II subunit D)
- POLR2C (RNA polymerase II subunit C)
- POLR2A (RNA polymerase II subunit A)
- POLR2B (RNA polymerase II subunit B)
- POLR2I (RNA polymerase II subunit I)
- POLR2H (RNA polymerase II, I and III subunit H)

Gene list: RNA polymerase II core complex
Link: http://mips.helmholtz-muenchen.de/genre/proj/corum/complexdetails.html?id=104
